microRNA: hsa-miR-934
Species: Homo sapiens
Database: ENCORI (starBase), predicted sites supported by Argonaute CLIP-seq

Targets (590):
ABHD2, ABHD5, ABL2, ABLIM1, AC015813.2, AC017083.3, AC093525.2, AC120057.2, ACAP2, ACOX1, ACSL4, ADAM23, ADCY1, ADNP, ADNP2, AEBP2, AFF4, AGFG1, AGPAT3, AGPS, AKAP1, AL136295.5, ALPK3, ANKRD13B, ANKRD49,
AP3D1, APOB, ARF3, ARF6, ARHGAP17, ARHGAP29, ARHGEF40, ARID4A, ARL2BP, ARL5B, ASB1, ASF1B, ASH1L, ATP2A2, ATP2B2, ATP5IF1, ATP6V0C, ATP6V1C1, ATRAID, B3GALNT2, B4GALT3, B4GALT6, BAG4, BAHD1, BCAT1,
BCL7B, BCLAF1, BEND3, BID, BLOC1S6, BLTP1, BOD1, BRF2, BTBD10, BTBD3, BTF3L4, BTG2, C12orf76, C18orf32, C1orf216, C9orf40, CALU, CAMK2G, CAP2, CARM1, CBL, CBX2, CBX6, CC2D1B, CCDC50,
CCDC6, CCNF, CCNG1, CCNI, CCNJ, CCNT2, CD59, CDC25B, CDC42, CDC42BPB, CDC6, CDCA8, CDK12, CDS2, CERK, CHD8, CHL1, CHMP2B, CHP1, CLCC1, CLK1, CLNS1A, CLOCK, CMIP, CMPK1,
CNEP1R1, COL12A1, COPG1, CPS1, CREB3L2, CRNKL1, CSNK2A1, CTBP2, CTSB, CUL4A, CUL4B, CYB5B, CYP1B1, CYRIB, DCP2, DCTN4, DDX42, DEK, DESI1, DFFA, DHX15, DLG5, DNAJB9, DOK6, DPY19L1,
DR1, DSC2, DUSP16, DUSP5, DVL2, DYNC1LI2, EAF1, EDC3, EDEM1, EDEM3, EED, EFHD1, EFNA3, EGR2, EIF1B, EIF3F, EIF4B, EIF5, EMC6, EMP1, ENAH, ENPP1, EPM2AIP1, ERC1, ERLEC1,
ERLIN2, ESR1, ESYT2, EVI5, EXOC2, EXOC5, EZH1, FAM107B, FAM120A, FAM120AOS, FAM234A, FBXL20, FBXW7, FCHSD2, FGF2, FHDC1, FHL1, FKRP, FKTN, FOXA2, FOXK1, FOXK2, FOXN2, FOXO3, FST,
FUT9, FZD4, FZD5, FZD6, GABARAP, GABARAPL1, GABRA1, GALNT7, GAPDH, GARS1, GATAD2B, GDE1, GFM1, GGA2, GIGYF1, GJA1, GNAI1, GNB4, GNE, GOLGA2, GOSR1, GOT2, GPHN, GPR137B, GPR4,
GRB10, GRSF1, GTF2A1, H2AZ2, HAPSTR1, HDGFL3, HEATR5A, HELZ, HIPK2, HIPK3, HMGA2, HNRNPA1, HNRNPA2B1, HNRNPU, HOXB2, HOXB9, HS2ST1, HSBP1, HSP90AA1, ICOSLG, ILF3, INPP5F, INSIG1, IPO5, IPPK,
IRF2BP2, IRF4, IRF8, IRF9, IRS2, ITPRIP, ITSN1, IVNS1ABP, JPT2, KANK2, KCNMA1, KCTD20, KDM5B, KIF21A, KIF5C, KIFBP, KLF10, KLHL18, KLHL28, KMT2C, KPNA1, KPNA6, LARP6, LEPROTL1, LIMCH1,
LIMS1, LIN28B, LIN7C, LMO4, LPIN2, LRRC59, LRRC8A, LYPD3, MANBAL, MAP1B, MAP2K1, MAPRE2, MARCHF9, MATR3, MBIP, MBNL1, MBP, MDM2, MEIS1, MGAT4A, MID1IP1, MIER3, MKI67, MKRN1, MMP3,
MPZL1, MREG, MRPL44, MSANTD2, MSL1, MTMR9, MTNAP1, MTUS1, MXI1, MYB, MYH10, MYO1D, MYO6, MYOF, NAA50, NAP1L4, NAPG, NEDD4, NFKBIZ, NFYB, NHLRC2, NHLRC3, NLGN2, NME7, NOVA1,
NR5A2, NRAS, NRP2, NTM, NTN4, NTRK3, NUAK1, NUFIP2, NUP62, OAZ1, OLIG1, ORC2, ORMDL3, OSBPL8, OXR1, OXSR1, PAK2, PALM2AKAP2, PANK3, PAQR3, PBRM1, PBXIP1, PCDHGA1, PCDHGA10, PCDHGA11,
PCDHGA12, PCDHGA2, PCDHGA3, PCDHGA4, PCDHGA5, PCDHGA6, PCDHGA7, PCDHGA8, PCDHGA9, PCDHGB1, PCDHGB2, PCDHGB3, PCDHGB4, PCDHGB5, PCDHGB6, PCDHGB7, PCDHGC3, PCDHGC4, PCDHGC5, PCGF3, PCMTD1, PCMTD2, PDCD7, PDK1, PDS5B,
PDXK, PEAK1, PEDS1-UBE2V1, PERP, PFKFB2, PGAM1, PGAP2, PGRMC1, PHC3, PHLDA1, PI4K2B, PICALM, PIP4P1, PITPNB, PLD1, PLEKHA1, PLEKHB2, PLP1, PLSCR4, PMAIP1, PODXL, POLA2, POLR2D, POLR3F, POM121,
POM121C, POP5, POU4F1, PPAT, PPM1H, PPME1, PPP1R12B, PPP2CA, PPP3R1, PPTC7, PREPL, PRICKLE2, PRKAR2A, PRKCA, PROSER1, PROX1, PRP4K, PRPF4, PRPF40A, PRR15, PSAT1, PSD3, PSMC3IP, PSMG2, PTAR1,
PTGFRN, PTPN12, PTPRF, PUDP, PUM1, PUM2, PURA, PUS7L, PYROXD1, RAB1A, RAB39A, RAB3B, RAB7A, RABGAP1, RAD18, RAD23B, RANBP9, RBBP4, RBM33, RC3H2, RERE, RETREG1, RICTOR, RIMOC1, RIT1,
RND3, RNF13, RNF144A, RNF216, RPA1, RPL17-C18orf32, RRAGC, RRBP1, RSRP1, S100B, SACK1D, SASH1, SCN2A, SCOC, SDC1, SDHC, SEL1L, SELENON, SEMA6D, SEPTIN11, SEPTIN8, SERINC1, SESN1, SESTD1, SETD5,
SETX, SGK1, SH2B3, SH3BP5, SH3PXD2A, SH3PXD2B, SHC1, SHTN1, SIAE, SIK1, SIRT1, SKP1, SLC16A1, SLC1A2, SLC1A4, SLC2A13, SLC35B2, SLC35B4, SLC35E1, SLC39A10, SLC7A2, SLC9D1, SLU7, SMAD3, SMCR8,
SMG1, SMG7, SMPDL3A, SNAP91, SNTB1, SNTB2, SNX18, SNX6, SOAT1, SORT1, SOX11, SOX4, SPIN1, SPIRE1, SPOCK1, SPOCK3, SPRED2, SPRYD3, SRP14, SRPRA, SRSF1, STC1, STK40, STX6, SUCO,
SV2A, SYNM, SYT4, TCAIM, TCF4, TEAD1, TEDC2, TENT4B, TENT5A, TEX261, THAP12, TIAL1, TIPRL, TLE4, TM2D2, TM4SF18, TMEM123, TMEM184C, TMEM41B, TMX1, TMX3, TMX4, TNS1, TOX4, TP53INP1,
TRIM2, TRIM37, TRIM5, TSLIG3A, TSPAN14, TSPAN3, TTK, TUBA1A, TUBA1B, TUBA1C, TYW3, UBE2E1, UBE2G2, UBE2V1, UBE2W, UBE3A, UFM1, USP3, USP31, UTP23, VAMP3, VANGL1, VCAN, VDAC1, VPS39,
VPS8, WAC, WASF3, WASL, WDR82, WDR89, WIPF1, WNK1, XBP1, XIAP, YOD1, YRDC, YTHDF3, ZBTB18, ZBTB41, ZC3HAV1, ZCCHC24, ZDHHC17, ZDHHC9, ZFAND5, ZFP36, ZKSCAN1, ZNF106, ZNF217, ZNF322,
ZNF428, ZNF518B, ZNF529, ZNF621, ZNF627, ZNF721, ZNF737, ZNF746, ZNF765, ZNF780B, ZNF786, ZNF805, ZNF81, ZNRF2, ZRANB2
